Disease: salivary gland cancer
Species: Danio rerio
Database: Alliance of Genome Resources disease annotations
Description: An oral cavity cancer that is located in the salivary gland.
Identifier: DOID:8850
Synonyms: cancer of salivary gland; malignant neoplasm of salivary gland; malignant tumor of the salivary gland
Parent terms: is a oral cavity cancer; is a Salivary Gland Neoplasms
Child terms with annotated genes: salivary gland carcinoma (5)
Evidence codes: IEA electronic annotation

Associated genes (2):
- gon4la (gon-4 like a): implicated via orthology, IEA based on Gon4l (Mmu)
- gon4lb (gon-4 like b): implicated via orthology, IEA based on Gon4l (Mmu)

Further genes annotated to more specific terms (5):
- uchl1 (ubiquitin carboxyl-terminal esterase L1 (ubiquitin thiolesterase))
- mtus1b (microtubule associated tumor suppressor 1b)
- kdr (kinase insert domain receptor (a type III receptor tyrosine kinase))
- mtus1a (microtubule associated tumor suppressor 1a)
- ptgs1 (prostaglandin-endoperoxide synthase 1)
